hyperinsulinemic hypoglycemia
Homo sapiens, Harmonizome dataset DISEASES Text-mining Gene-Disease Association Evidence Scores

A carbohydrate metabolic disorder that involves low blood glucose resulting from an excess of insulin. (Human Disease Ontology, DOID_13317)

Set type: disease
Association: gene-disease associations from automated text-mining of biomedical literature
Measurement: association by text-mining

Genes (68):
ABCC8 KCNJ11 INS GCG GLUD1 SST PPY GCK GAST HADH KCNJ12 MEN1 ABCC12 NRK HADHA HNF4A VIP GCKR FOXA2 GLP1R HNF1A INSR ALG3 PFKFB2 PDX1
ACAA2 TBC1D4 SPTA1 ABCC11 CHGA IGF2 IAPP ENO2 PNMT ABCC9 ABCC6 GHRH UCN3 ABCC5 MPI INSM2 GIP POMC SEL1L MEA1 SYP UCP2 ABCC2 DGUOK ABCC1
STX8 CDKN1C AKT2 NR0B1 GRP SCG5 ABCB6 SLC16A1 SEPTIN5 KMT2B SLC2A2 DBH CRHR2 KCNJ8 SNAP23 PMM2 CALCA SSTR1
